Compound: MMV665883
Species: Homo sapiens
Database: Probes & Drugs

Targets (16):
- ALDH1A1 (aldehyde dehydrogenase 1 family member A1): biochemical pActivity 4.4
- AMPC: biochemical pActivity 4.4
- DUSP6 (dual specificity phosphatase 6): biochemical pActivity 5.6
- FFP: biochemical pActivity 4.4
- HPGD (15-hydroxyprostaglandin dehydrogenase): biochemical pActivity 4.55
- KMT2A (lysine methyltransferase 2A): biochemical pActivity 4.65
- LEF: biochemical pActivity 4.8
- LMNA (lamin A/C): biochemical pActivity 4.45
- MAPK1 (mitogen-activated protein kinase 1): biochemical pActivity 5.3
- MAPT (microtubule associated protein tau): biochemical pActivity 4.95
- MEN1 (menin 1): biochemical pActivity 4.65
- POLB (DNA polymerase beta): biochemical pActivity 4.9
- PTK2B (protein tyrosine kinase 2 beta): biochemical pActivity 5.3
- RECQL (RecQ like helicase): biochemical pActivity 4.45
- RORC (RAR related orphan receptor C): biochemical pActivity 4.45
- TP53 (tumor protein p53): biochemical pActivity 4.7
